Organism: Homo sapiens
Source: Biocyc, Enrichment Map gene sets

Genes (15):
- OCRL (OCRL inositol polyphosphate-5-phosphatase)
- SYNJ2 (synaptojanin 2)
- IPMK (inositol polyphosphate multikinase)
- IPPK (inositol-pentakisphosphate 2-kinase)
- INPP5J (inositol polyphosphate-5-phosphatase J)
- INPP5K (inositol polyphosphate-5-phosphatase K)
- ITPKC (inositol-trisphosphate 3-kinase C)
- SYNJ1 (synaptojanin 1)
- INPP5B (inositol polyphosphate-5-phosphatase B)
- ITPKA (inositol-trisphosphate 3-kinase A)
- INPP5D (inositol polyphosphate-5-phosphatase D)
- ITPK1 (inositol-tetrakisphosphate 1-kinase)
- INPP5A (inositol polyphosphate-5-phosphatase A)
- ITPKB (inositol-trisphosphate 3-kinase B)
- INPPL1 (inositol polyphosphate phosphatase like 1)

Pathway: 1D-myo-inositol hexakisphosphate biosynthesis II (mammalian)
Identifier: PWY-6362
